Organism: Rattus norvegicus
Source: Gene Ontology annotations
Aspect: biological process
Evidence codes: IEP expression pattern; ISO sequence orthology

Genes annotated directly (2):
- Chat (choline O-acetyltransferase): involved in, IEP PMID:16846505
- Ccne1 (cyclin E1): involved in, IEP PMID:17084963

Genes annotated directly: acts upstream of or within, ISO (4):
Esr1, Foxo3, Gas2, Gpr149

Further genes annotated to more specific terms (8):
Nppc, Ereg, Bmp15, Tnfaip6, Npr2, Bmpr1b, Gdf9, Ptx3

GO term: antral ovarian follicle growth
Increase in size of antral follicles due to cell proliferation and/or growth of the antral cavity.
Identifier: GO:0001547
Parent terms: is a developmental process involved in reproduction; is a ovulation cycle process; is a developmental growth; part of ovarian follicle development
Child terms with annotated genes: cumulus cell differentiation (2); ovarian cumulus expansion (6)
